# adult gustatory receptor neuron Gr68a (male)

Organism: Drosophila melanogaster
Source: Alliance of Genome Resources curated wild-type expression

Male-specific gustatory receptor neuron that expresses Gr68a; around 10 of these are found in each foreleg (Bray and Amrein, 2003; Ebbs and Amrein, 2007).

Genes expressed here (1):
- Gr68a (Gustatory receptor 68a): (adult stage, in situ reporter) PMID:37782557

Identifier: FBbt:00048141
Synonyms: adult GRN Gr68a
Parent terms: is a male-specific neuron; is a prothoracic leg taste bristle chemosensory neuron
